Organism: Homo sapiens
Source: ChEA3 tissue library, pancreas
Content: genes co-expressed with the factor in samples of this tissue

Co-expressed genes (300):
HOXC8, PHB1P19, HOXC6, HMGB1P3, RP3-405J10.2, HSP90AB4P, AC073052.1, OR10A4, RPS14P4, HMGB1P24, UGT2A1, RP11-83A24.1, KNOP1, THAP12P7, PDCL3P6, RP11-536C10.3, EMC3-AS1, CTD-2583A14.11, RP11-631M6.2, PERM1, POLR1G, HMGB1P19, NSRP1P1, PGM5P2, CDC42EP5,
SPINK9, PSMC1P9, EFCAB3, STK3, SLC38A6, RABL6, AC009120.3, RP11-560B16.5, FAM133CP, UPF3AP3, RP11-731D1.3, RP11-164H5.1, RP11-758N13.3, RP11-401L13.4, NBPF19, EIF2S2P2, CCDC150P1, PSMC1P2, CTD-2179L22.1, FAM204BP, CDCA4P4, CD163, ZNF619P1, RP11-89B16.2, CTAGE3P,
RP11-618N24.1, EIF2S2P3, RP11-434D2.9, C4orf17, RP9P, OR7E126P, SP140L, GFUS, AC138645.2, AC009961.5, CXorf65, CCDC146, PHF14, MAB21L3, AC140725.8, AC006042.8, AC008565.1, RP5-1041C10.3, POLR3DP1, PUS1, AC018442.1, RP11-307E17.11, PSMC1P7, FOXH1, GPATCH1,
CACNG8, SUDS3P1, PROSER3, GLI4, RP11-400G3.3, NBPF14, FAHD2CP, CCDC137, FRG1BP, WFDC11, NTAN1P2, FTLP14, CDK11A, RPS20P33, RP3-391O22.3, DDX50P1, OR7E128P, RPL5P4, CCDC82, KIF16B, ZFP41, DDX55, TCHP, KRT8P39, CENPE,
INO80B, FRG1HP, CCDC191, KRI1, RPS2P44, BTNL9, OR5H1, HOXB5, HMGN1P8, CCDC150, AJM1, DHX34, TRMT1, RP11-16P20.2, BRD9, WASH3P, NOM1, IGHMBP2, RP11-749H20.3, WASHC1, IRF3, DYNC2I1, RP11-47I22.4, ATAD3B, UPF3B,
GATD1, CDK11B, RP11-161H23.10, USP36, RP11-430K21.2, ATAD5, DRD4, USP42, LUC7L3, ANKDD1A, NFATC2IP, QTGAL, SPDYE10, TMEM44, CTC-471F3.5, IGHEP2, C1QTNF12, CCER2, MICC, DUXAP9, HMGN1P15, RP11-139K1.2, AC004074.4, EEF1DP3, PMS2P3,
CCDC90B, RP6-166C19.14, AC005351.1, HOXA6, RPSAP36, PAXX, AHCYP3, TRIM22, ZNF324, ZNF536, RPS15AP10, SNRPEP8, AC007326.1, RP11-616K22.1, AC004953.1, FAM50A, AC092933.4, SLC17A7, RP11-17M15.4, FRG1GP, MNS1, CPAP, ITSN1, TBC1D3G, PNN,
FAAP24, PIF1, TOP6BL, RP11-471J7.1, PTMAP1, TMC4, FRG1CP, ATP8B3, AL354828.2, KMT5C, MATN1, PA2G4P4, TBC1D32, CYP3A5, AC005086.2, FO538757.1, RDH13, AC141586.5, FRG1DP, RP11-492M19.3, NBPF26, MEF2B, AC093826.1, TRAF2, DEFB106A,
DPRXP4, CCDC61, ZNF787, SPACA4, PLEKHN1, AC006116.20, ZNF444, RP11-229P13.2, ERP29P1, RP11-341A22.1, NCAPGP1, IGKV3-31, EML4, RP11-562A8.1, PLEKHH2, PRPF3, ARHGEF39, MIS18BP1, PRRT2, RAB4B, PLA2G4B, KMT2B, PRKRIP1, TCF25, RP11-460N20.7,
PNKP, VPS37B, PAK1, ZNF579, LUZP1, AL691477.1, BMS1P22, CCDC88A, CIBAR2, QPCTL, RP11-526A4.1, SUPT5H, RPS3AP39, C1QBPP2, RP11-361F19.1, FBXL18, HOXC11, RRN3P3, PDCL3P4, YIF1B, CCHCR1, MAP3K10, CTB-159G17.3, ZNF829, GUSBP10,
SERBP1P3, RP11-1396O13.2, CLNK, SLFN12L, HOXB4, SYCP2, ANKRD11, VPS9D1, RP5-849H19.2, ERICH1, STAG3L2, SNRPA, GAS2L3, CNTROB, LRRFIP1P1, SIGIRR, SIM2, UNKL, MAZ, ZNF587, ADAMTSL3, PACRGL, ZC3H3, ZNF707, RP5-867C24.1,
STAG3L3, ATE1OSP, NFKBID, FAM156B, WASH7P, PRICKLE3, SPDYE3, ANKRD36, RSPH6A, RPL7L1P12, RP11-656A10.1, PTPRH, FER1L6, KCNJ14, HOXC10, TAFAZZIN, TBC1D17, RP11-812E19.14, HOXB6, EEPD1, DUXAP6, SMUG1P1, RRP1, PPFIA1, TMEM86B

Transcription factor: HOXC9 (homeobox C9)
